# AIDS Dementia Complex

Organism: Homo sapiens
Source: Enrichr library Rare Diseases GeneRIF ARCHS4 Predictions
Set type: genes associated with a disease
Resource: https://www.ncbi.nlm.nih.gov/gene/about-generif

Genes (200):
ANXA11, IER3, METRNL, SLC2A6, CHST15, B4GALT5, HIVEP2, ZNF710, PTGS2, RAB35, SIGLEC9, SERPINB2, TNFAIP2, MMP14, GNB1, MOB3C, EHD1, SPSB1, BCL3, PLEKHM2, PRKCD, CD14, ATXN7L3, RALGDS, RIPK1,
GAS7, SLC43A2, MMP19, LITAF, ZNFX1, PPP1R9B, CSF1R, CCRL2, ATP13A3, CD274, TMEM63B, CREG1, NUCB1, ARHGAP31, RAB7B, TOLLIP, OGFRL1, PPARD, CEBPB, CTSA, SDF4, CXCL3, SOCS3, OGFR, PLAUR,
OSCAR, ELL, TLN1, VASP, DUSP5, RNF19B, GAK, PFKFB3, ITGAX, LILRB2, LYN, GNS, FOSL2, SPHK1, CLCF1, CAPZB, GAA, PNPLA6, PICALM, LILRB4, FTH1, CTSZ, EHD4, PLEKHO1, PPP1R18,
ISY1-RAB43, ARAP1, GBP2, TNIP1, CTSB, FCGRT, TMEM127, ACSL1, MYO9B, PTPRJ, TGOLN2, MINK1, ABCD1, LACTB, ENG, RAPGEF1, C1QC, TNF, MAP2K3, GRAMD1A, GPR84, CCR1, MYH9, ZDHHC5, ZC3H12A,
SLAMF7, CTSD, FURIN, TICAM1, MAFG, NFKB2, TFE3, ADORA2A, USF2, CTSL, HCK, ARHGEF2, NAPA, CD68, PIK3R5, CAPNS1, SLC15A3, PIK3AP1, CHMP4B, LAMP1, RELB, SRC, TCIRG1, PIM3, CHST11,
TRAF1, MSN, SIRPA, DHX58, C3AR1, TMBIM1, GRINA, CH507-9B2.1, MSC, GRN, PIP5K1C, STX11, ARL8A, TRIM25, EPB41L3, USP12, SBNO2, HELZ2, WBP2, IL1RN, DENND5A, TLR2, EFHD2, STK40, TLR4,
TAP1, SQOR, CCR5, AP5B1, NINJ1, ICAM1, SOD2, SIGLEC1, EMILIN2, GNAI2, UNC93B1, NFKB1, TOM1, TAOK2, PSAP, ELF4, DRAM1, TNFRSF1B, TYMP, MAN2B1, MVP, DNAJC5, TRIP10, ZYX, ABR,
AMPD3, WDR1, PILRA, PTPN1, IL1B, CD40, EHBP1L1, TPP1, GM2A, NFKBIE, CHPF2, IL10RA, MGAT1, ARHGEF11, NCF2, CAMTA2, RAB5C, LRP10, PPP3R1, KLF13, PLEKHO2, NPL, IRAK2, MAPKAPK2, IFNGR2
